Organism: Homo sapiens
Source: Enrichr library Rummagene signatures
Set type: gene sets mined from supplementary tables of open-access papers
Resource: https://rummagene.com/

Labelled up (629):
H1-0, ARPC5L, RFC5, B4GALT7, SLC25A15, SNX24, TMEM231, GCDH, SLC16A13, MTBP, RPA1, RDH13, LAMA5, NOP10, PRKAR1B, FNDC5, GPT, DGKE, DPAGT1, DYNLL2, TIMCC, KCTD9, LYPLAL1, TROAP, PKD2,
CD3D, CXXC5, ATP8B3, TSPOAP1, JKAMP, CIB1, PLD3, PON2, ZNF395, ZDHHC9, MRPS12, JTB, MRPL34, DOLPP1, TIMP4, NUDT13, DBN1, PPME1, RNF170, INO80E, LNP1, ANKH, OCRL, MAP4K3, HIBCH,
PLA2G12A, ARF5, PPARA, BIRC5, RABGAP1, GINS3, FTO, INPPL1, RUMY2, FYTTD1, STAP1, NFE2L1, DDAH2, RUMY1, GFER, MAPRE3, PEA15, RPS6KC1, NUDC, TULP4, MBNL2, KCNC4, NR2F6, PDK3, PPFIBP2,
HEPACAM, PEX11B, STMN1, SLC35G2, CTPS1, GINS1, LYG2, SCARB2, DMAC2L, GTF2H5, YEATS2, ULK2, COMMD8, CABIN1, SGCB, NUP43, PDSS2, SETMAR, AHCYL2, MSANTD4, SPOCK2, AGO4, FBXO8, DCLRE1A, ZFYVE19,
SPATA20, B4GALT3, SLC22A23, PARP16, UQCR11, RAPGEFL1, SPIDR, PHF20, ARL1, COPZ2, SNX17, HTATIP2, DIP2A, GRHL1, DUS2, PSMD5, TPRN, NUCKS1, MTX2, BACE1, RTF1, PIGX, KDELR3, DNAJA3, FSTL3,
CADPS2, BRMS1L, TMEM234, TMEM106C, TMX4, POLE3, KLHL17, ZNF512, FGD1, CEP97, SSB, FAM167A, FITM2, ENDOU, PLIN3, MTMR10, MRPL11, PAQR3, TGFB3, NUDT12, DCAF17, LIMS2, RAB30, TMEM143, MVB12A,
THRA, IMPA2, SLC3A1, EIF4EBP2, RAB3GAP2, PIGN, CPM, ARHGEF3, MFGE8, PFKL, UGDH, NPEPL1, TMX3, UCHL3, VGLL4, TEN1, ZNF689, PIGL, MIF, CAPNS1, EMC4, TTYH1, KIAA0319L, B9D1, CBR4,
DSTYK, TMEM218, WDFY2, AK9, USH1C, CHST1, DYM, RCAN3, GGCX, COQ10A, ABCD3, SLC39A1, DNAJC27, TMED4, PLS1, CRTAM, GOLGA4, TMEM128, CCDC92, BAZ1B, RAD9A, NUTF2, NAA50, CGREF1, LNX2,
DNAJC30, ARHGAP10, RAD54B, NT5M, SIGMAR1, CHTF18, TMEM204, THAP11, SLC27A4, F2RL2, SRM, KLHDC3, NAT1, CHMP7, ZMYND8, SUOX, POGLUT3, MTMR6, POFUT1, UBXN2A, AGO1, FBXL2, CDH23, DUSP3, RPUSD1,
FLNB, MCAT, HAUS5, LCORL, GOLGA1, WIPF3, TPD52L2, MRPL58, ARL4D, TMEM120B, TXNRD1, TACR2, SRP9, FBXO21, IPO11, UBA5, PLOD2, GPC1, NUDT16L1, FAAP24, UTP11, SRP68, NUMBL, TCTA, GALE,
PTK7, ERAL1, NAT2, PFN2, DUSP19, ATP6V0E2, TRPV1, HNRNPA1, IL11RA, C1QTNF1, IFT140, DDTL, DDT, NDST1, NHEJ1, DUSP23, ABHD5, CPPED1, INVS, SNTA1, TEK, ARHGAP18, TRIM2, CHURC1, SACM1L,
OSBPL5, REEP4, ANGEL2, USP22, RAB3A, CXCR6, USP46, PDGFB, CMPK1, TM4SF1, CHCHD3, NDC80, ANKRD46, MFSD2A, VKORC1L1, SLC9A1, MRPL37, LPIN3, GLCE, MIGA2, RNF34, ELOF1, ESCO2, RAB26, MAPK3,
TWSG1, TNXB, GPX7, TMEM109, CYB5A, KLHL27, GLTP, GRSF1, ITGB3BP, SRD5A1, STAR, CDC42BPA, CDAN1, TIMM22, SSRP1, USP5, DIAPH3, DNAJC18, TTC7B, REEP6, TNPO3, DECR2, SF3A3, SETD6, CLYBL,
SNUPN, HYKK, VMA21, RCCD1, RHBDL1, LIAS, FABP5P3, DNAJC24, ARFIP2, AADAT, TBC1D22B, CCDC43, NCEH1, FMO5, DUSP14, PTDSS1, SMAD1, TM7SF3, CCNB2, CYC1, GRPEL2, AURKB, MINK1, HDDC3, RANBP6,
VWA8, KIFBP, P4HTM, TK1, MEIS1, HMG20A, GAS2, SLC1A3, POGLUT1, PSMD9, ACADM, PDCD2, HOXB3, NUDT2, SLC25A52, CREB3L3, SEMA4G, PPP3CA, ARL6, FAM199X, FECH, KCNJ10, IPO8, SEC31B, TUBG1,
KIT, RNF157, EBP, DARS2, PRMT3, PLPPR2, BTBD10, TNXA, HMOX2, SLC31A1, ASCC2, PHACTR4, BCL2L2, TUBB4A, ADI1, TM2D1, CTPS2, SUMO3, NXN, RAD1, VMA22, TOMM5, ZNF667, SLMAP, RPA3,
MYO1B, TRAPPC1, PHC1, TLCD1, NUDT22, GTF2I, RNF43, FABP5, MBIP, GALM, SFXN3, VPS25, SLC25A51, TGFB1I1, BANF1, CIAO1, TRAPPC3, GATC, HNRNPA1L3, DZIP1, GGA2, PLCD1, ITGB6, MAP4, COMMD4,
KLC2, DCUN1D4, ERI3, RCBTB2, GATB, RDH10, TARS2, MCRIP2, CAMK2A, PAIP1, AP1S1, PHKB, RDM1, CISD1, KCNC1, TMEM237, ENDOD1, MYOM1, APEH, COPS4, SLC48A1, SLC25A13, MMS22L, CENPI, AFDN,
BMP2, SIRT3, ELMOD2, CDK1, FCGRT, GALT, CSTF1, HNRNPA1L2, FAABTP, HIBADH, SLC38A7, ATP6V0A2, EEIG2, ANKMY2, CC2D1A, PGM1, CDK5, PLA2G15, PMM1, ZFP69, MEA1, ASF1B, CHURC1-FNTB, SERBP1, SOD1,
SCN8A, PARP1, KIF3C, GOLM2, DOCK6, NUP93, NUDT9, MCAM, HAUS4, MYO1G, CUL2, AQP3, NPAT, ZFP2, DTWD1, CEP72, ZDHHC21, FGG, WWP1, AP1M1, VAV3, KCNN4, HPS3, VPS26C, ZNHIT1,
NCDN, SAMM50, CYB561, RUMY4, LACC1, ARMC1, GABPB2, CENPM, NDUFA7, ALDH3A2, TEX261, DIS3L, MTARC2, HAX1, GAMT, AGK, UBE4B, UAP1L1, RNF123, B4GALT6, DBT, OXLD1, RUMY3, BORCS5, PLXDC1,
SCAMP5, PA2G4, FNTB, DCTN2, TRAPPC6B, IYD, NHLRC2, GMNN, NET1, CHRNB1, LATS1, PGRMC2, PPP1R3C, LIMA1, PRKDC, MOSPD1, TRAF5, STRADA, YARS2, PCNA, ATG14, FRS3, FBXO22, HAUS2, RPS25,
PIGM, EVI5L, GDPD5, RHOC, ZNF346, POLR3K, RANBP10, TSPYL4, HACD3, TSEN15, CDC42BPB, FBXO47, CENPK, PDE4DIP, TSPAN7, USO1, MYL9, HSD17B14, TARBP2, ACOT13, CDC7, TMEM106B, SH3RF3, PEX7, NSL1,
BOLA1, SGPL1, LEPROT, CNTLN, BBS9, GLO1, RAD51D, MRAS, TSPYL2, SORT1, VMAC, CD99, MAP2K1, TSPAN12, BET1, FASTKD1, SOCS4, ATXN7L3B, PFDN5, CHST10, SMAD2, RINT1, WDR54, FAM234A, LMAN2L,
TUT4, CDC45, ZYG11B, RIC3, FBXO36, NDUFAF3, ZSCAN12, GPAM, TRIM44, LRRC20, IMMP1L, LAMB1, ORMDL1, PLK4, SCOC, CXCR3, UQCC2, VAPB, TBCEL, ANKRD40, CEP85, UQCRC2, PRRX2, USP8, DUSP7,
AK3, GFOD2, DMD, SNRPF

Gene list: PMC4065264-supp G3.113.009936 TableS11.xls-Target Corr Up-Reg miRs-Unnamed 2
Study: PMC4065264
